# immunodysregulation with variable immunodeficiency and autoimmunity

Organism: Homo sapiens
Source: Rat Genome Database disease ontology annotations
Evidence codes: IAGP association of genotype and phenotype

An immune system disease characterized by variable manifestations ranging from immunodeficiency, including recurrent respiratory infections and chronic fungal or viral infections often associated with lymphopenia and hypogammaglobulinemia, to features of a primary immune regulatory disorder, including autoimmunity, autoinflammation, lymphoproliferation, systemic lupus erythematosus, and EBV-associated hemophagocytic lymphohistiocytosis, that has material basis in putative loss-of-function mutation in the IKZF2 gene on chromosome 2q34.

Genes annotated directly (1):
- IKZF2 (IKAROS family zinc finger 2): IAGP from ClinVar; IAGP from OMIM

Identifier: DOID:0070797
Synonyms: IMDIA; immunodysregulation with variable immunodeficiency and autoimmunity
Parent terms: is a autosomal dominant disease; is a autosomal recessive disease; is a immune system disease
